compound 2g [PMID: 27390066]
Homo sapiens, Probes & Drugs

Targets (4):
- ANPEP (alanyl aminopeptidase, membrane): biochemical pActivity 8.62
- ERAP2 (endoplasmic reticulum aminopeptidase 2): inhibitor; biochemical pActivity 6.82
- ERAP1 (endoplasmic reticulum aminopeptidase 1): inhibitor; biochemical pActivity 6.28
- LAP3 (leucine aminopeptidase 3): biochemical pActivity 6.67
